Eira barbara: curated Gene Ontology annotations
Source: UniProt-GOA
Evidence codes: ISS sequence or structural similarity

mitochondrial inner membrane (cellular component, GO:0005743)
- MT-CYB (Cytochrome b): located in, ISS
